Gene list: PMC3466406 F2
Species: Homo sapiens
Database: Enrichr library PFOCR Pathways 2023
Study: PMC3466406
Set type: genes read from a pathway figure of a published paper
Resource: https://pfocr.wikipathways.org/

Genes (41):
- ATM (ATM serine/threonine kinase)
- ATR (ATR checkpoint kinase)
- CDC25A (cell division cycle 25A)
- CDC6 (cell division cycle 6)
- CDK2 (cyclin dependent kinase 2)
- CDK4 (cyclin dependent kinase 4)
- CDK6 (cyclin dependent kinase 6)
- CEBPA (CCAAT enhancer binding protein alpha)
- CEBPB (CCAAT enhancer binding protein beta)
- DMP1 (dentin matrix acidic phosphoprotein 1)
- DYRK1B (dual specificity tyrosine phosphorylation regulated kinase 1B)
- EBP (EBP cholestenol delta-isomerase)
- EGF (epidermal growth factor)
- EGFR (epidermal growth factor receptor)
- ETS1 (ETS proto-oncogene 1, transcription factor)
- FBXW4 (F-box and WD repeat domain containing 4)
- FBXW8 (F-box and WD repeat domain containing 8)
- FOS (Fos proto-oncogene, AP-1 transcription factor subunit)
- GRB2 (growth factor receptor bound protein 2)
- HDAC1 (histone deacetylase 1)
- HGF (hepatocyte growth factor)
- JUN (Jun proto-oncogene, AP-1 transcription factor subunit)
- JUNB (JunB proto-oncogene, AP-1 transcription factor subunit)
- LYN (LYN proto-oncogene, Src family tyrosine kinase)
- MCM2 (minichromosome maintenance complex component 2)
- MDM2 (MDM2 proto-oncogene)
- MEF2C (myocyte enhancer factor 2C)
- MTOR (mechanistic target of rapamycin kinase)
- MYC (MYC proto-oncogene, bHLH transcription factor)
- NPAT (nuclear protein, coactivator of histone transcription)
- PCNA (proliferating cell nuclear antigen)
- PDK1 (pyruvate dehydrogenase kinase 1)
- PTEN (phosphatase and tensin homolog)
- RHEB (Ras homolog, mTORC1 binding)
- RHOA (ras homolog family member A)
- ROCK1 (Rho associated coiled-coil containing protein kinase 1)
- SKP2 (S-phase kinase associated protein 2)
- SP1 (Sp1 transcription factor)
- SRC (SRC proto-oncogene, non-receptor tyrosine kinase)
- STAT3 (signal transducer and activator of transcription 3)
- WEE1 (WEE1 G2 checkpoint kinase)
